Organism: Homo sapiens
Source: Enrichr library Rare Diseases AutoRIF Gene Lists
Set type: genes associated with a disease
Resource: https://amp.pharm.mssm.edu/geneshot/

Genes (134):
- ABCG2 (ATP binding cassette subfamily G member 2 (JR blood group))
- ABO (ABO, alpha 1-3-N-acetylgalactosaminyltransferase and alpha 1-3-galactosyltransferase)
- ACE (angiotensin I converting enzyme)
- ACTA2 (actin alpha 2, smooth muscle)
- AGA (aspartylglucosaminidase)
- AMT (aminomethyltransferase)
- ANG (angiogenin)
- APC (APC regulator of Wnt signaling pathway)
- BAD (BCL2 associated agonist of cell death)
- BCR (BCR activator of RhoGEF and GTPase)
- BID (BH3 interacting domain death agonist)
- BOLL (boule RNA binding protein)
- C2 (complement C2)
- C3 (complement C3)
- C4A (complement C4A (Chido/Rodgers blood group))
- C4B (complement C4B (Chido/Rodgers blood group))
- C5 (complement C5)
- C5AR1 (complement C5a receptor 1)
- C7 (complement C7)
- C9 (complement C9)
- CA2 (carbonic anhydrase 2)
- CASP3 (caspase 3)
- CAST (calpastatin)
- CCL11 (C-C motif chemokine ligand 11)
- CCN2 (cellular communication network factor 2)
- CCR5 (C-C motif chemokine receptor 5)
- CD14 (CD14 molecule)
- CD19 (CD19 molecule)
- CD1A (CD1a molecule)
- CD28 (CD28 molecule)
- CD34 (CD34 molecule)
- CD4 (CD4 molecule)
- CD40 (CD40 molecule)
- CD5 (CD5 molecule)
- CD68 (CD68 molecule)
- CD80 (CD80 molecule)
- CD86 (CD86 molecule)
- CDX2 (caudal type homeobox 2)
- CHD9 (chromodomain helicase DNA binding protein 9)
- CKAP4 (cytoskeleton associated protein 4)
- CLU (clusterin)
- COL17A1 (collagen type XVII alpha 1 chain)
- COL4A1 (collagen type IV alpha 1 chain)
- COL4A2 (collagen type IV alpha 2 chain)
- COL4A3 (collagen type IV alpha 3 chain)
- COL4A4 (collagen type IV alpha 4 chain)
- COL4A5 (collagen type IV alpha 5 chain)
- COL4A6 (collagen type IV alpha 6 chain)
- CTLA4 (cytotoxic T-lymphocyte associated protein 4)
- DAP (death associated protein)
- DCT (dopachrome tautomerase)
- DSC1 (desmocollin 1)
- DSG1 (desmoglein 1)
- DSG3 (desmoglein 3)
- DST (dystonin)
- EGF (epidermal growth factor)
- EPCAM (epithelial cell adhesion molecule)
- FGF2 (fibroblast growth factor 2)
- FOXP3 (forkhead box P3)
- FRY (FRY microtubule binding protein)
- FURIN (furin, paired basic amino acid cleaving enzyme)
- GALC (galactosylceramidase)
- HGF (hepatocyte growth factor)
- HLA-A (major histocompatibility complex, class I, A)
- HLA-B (major histocompatibility complex, class I, B)
- HLA-DQA1 (major histocompatibility complex, class II, DQ alpha 1)
- HLA-DQB1 (major histocompatibility complex, class II, DQ beta 1)
- HLA-DRA (major histocompatibility complex, class II, DR alpha)
- HLA-DRB1 (major histocompatibility complex, class II, DR beta 1)
- HLA-DRB4 (major histocompatibility complex, class II, DR beta 4)
- HP (haptoglobin)
- ICAM1 (intercellular adhesion molecule 1)
- IL10 (interleukin 10)
- IL13 (interleukin 13)
- IL1RN (interleukin 1 receptor antagonist)
- IL4 (interleukin 4)
- ITCH (itchy E3 ubiquitin protein ligase)
- KLF4 (KLF transcription factor 4)
- KRT3 (keratin 3)
- KRT5 (keratin 5)
- KY (kyphoscoliosis peptidase)
- LAMC2 (laminin subunit gamma 2)
- LAT (linker for activation of T cells)
- LIF (LIF interleukin 6 family cytokine)
- LPP (LIM domain containing preferred translocation partner in lipoma)
- MAL (mal, T cell differentiation protein (MAL blood group))
- MARCO (macrophage receptor with collagenous structure)
- MBP (myelin basic protein)
- MIF (macrophage migration inhibitory factor)
- MIP (major intrinsic protein of lens fiber)
- MKI67 (marker of proliferation Ki-67)
- MPO (myeloperoxidase)
- MSC (musculin)
- MSN (moesin)
- MUC1 (mucin 1, cell surface associated)
- MUC16 (mucin 16, cell surface associated)
- MUC2 (mucin 2, oligomeric mucus/gel-forming)
- MUC5AC (mucin 5AC, oligomeric mucus/gel-forming)
- MUC5B (mucin 5B, oligomeric mucus/gel-forming)
- MUC7 (mucin 7, secreted)
- MYC (MYC proto-oncogene, bHLH transcription factor)
- NANOG (Nanog homeobox)
- NGF (nerve growth factor)
- NGFR (nerve growth factor receptor)
- NPY (neuropeptide Y)
- NUCLEOLIN (nucleolin multifunctional protein)
- PAM (peptidylglycine alpha-amidating monooxygenase)
- PCBD2 (pterin-4 alpha-carbinolamine dehydratase 2)
- PCNA (proliferating cell nuclear antigen)
- PDGFRB (platelet derived growth factor receptor beta)
- PKP3 (plakophilin 3)
- PNP (purine nucleoside phosphorylase)
- POLE (DNA polymerase epsilon, catalytic subunit)
- PPL (periplakin)
- PTGER3 (prostaglandin E receptor 3)
- PTGER4 (prostaglandin E receptor 4)
- PTGS2 (prostaglandin-endoperoxide synthase 2)
- SCD (stearoyl-CoA desaturase)
- SCT (secretin)
- SERPINH1 (serpin family H member 1)
- SFXN4 (sideroflexin 4)
- SNRNP70 (small nuclear ribonucleoprotein U1 subunit 70)
- SOX2 (SRY-box transcription factor 2)
- SPR (sepiapterin reductase)
- STAR (steroidogenic acute regulatory protein)
- TGFB1 (transforming growth factor beta 1)
- TGFB2 (transforming growth factor beta 2)
- TIMP1 (TIMP metallopeptidase inhibitor 1)
- TJP1 (tight junction protein 1)
- TLR5 (toll like receptor 5)
- TNF (tumor necrosis factor)
- TNN (tenascin N)
- TRPM2 (transient receptor potential cation channel subfamily M member 2)
- VEGFA (vascular endothelial growth factor A)

Gene set: Cicatricial pemphigoid
